# Carney Triad

Organism: Rattus norvegicus
Source: Rat Genome Database disease ontology annotations
Evidence codes: ISO sequence orthology

Genes annotated directly (3):
- Sdha (succinate dehydrogenase complex flavoprotein subunit A): ISO from ClinVar PMID:20484225
- Sdhc (succinate dehydrogenase complex subunit C): ISO from ClinVar PMID:12658451
- Sdhb (succinate dehydrogenase complex iron sulfur subunit B): ISO from ClinVar PMID:15987702

Identifier: DOID:9007167
Synonyms: Gastric Leiomyosarcoma, Pulmonary Chondroma, and Extraadrenal Paraganglioma
Parent terms: is a paraganglioma; is a leiomyosarcoma; is a chondroma; is a Stomach Neoplasms; is a Lung Neoplasms
